Relations of Homo sapiens PIK3R4 in MSigDB transcription factor motif sets, through Pathway Commons

PIK3R4 has its expression controlled by ETS1; ETS2; ETV7; GABPA; GABPB2; RFX1; TFDP1.